methyl/ethyl malonyl-CoA decarboxylase activity
Sus scrofa, Gene Ontology annotations

Catalysis of the reaction: (S)-methylmalonyl-CoA + H+ = CO2 + propanoyl-CoA or (2S)-ethylmalonyl-CoA + H+ = butanoyl-CoA + CO2.

Identifier: GO:0004492
Parent terms: is a carboxy-lyase activity
Aspect: molecular function
Evidence codes: IEA electronic annotation

Genes annotated directly (1):
- ECHDC1 (ethylmalonyl-CoA decarboxylase 1): enables, IEA
